ubap2
Homo sapiens, Harmonizome dataset GeneRIF Biological Term Annotations

ubiquitin associated protein 2. The protein encoded by this gene contains a UBA (ubiquitin associated) domain, which is characteristic of proteins that function in the ubiquitination pathway. This gene may show increased expression in the adrenal gland and lymphatic tissues. Alternative splicing results in multiple transcript variants. [provided by RefSeq, Sep 2013] (NCBI Entrez Gene Database, 55833)

Set type: biological term
Association: gene-biological term associations from literature-supported statements describing functions of genes
Measurement: association by literature curation

Genes (2):
LRP8, UBAP2
